# COG complex

Organism: Sus scrofa
Source: Gene Ontology annotations
Aspect: cellular component
Evidence codes: IBA biological aspect of ancestor; IEA electronic annotation

A multisubunit tethering complex of the CATCHR family (complexes associated with tethering containing helical rods) that has a role in tethering vesicles to the Golgi prior to fusion. Composed of 8 subunits COG1-8.

Genes annotated directly (10):
- CDC42 (cell division cycle 42): part of, IEA
- COG1 (component of oligomeric golgi complex 1): part of, IEA
- COG2 (component of oligomeric golgi complex 2): part of, IBA; IEA
- COG3 (component of oligomeric golgi complex 3): part of, IBA; IEA
- COG4 (component of oligomeric golgi complex 4): part of, IBA
- COG5 (component of oligomeric golgi complex 5): part of, IEA
- COG6 (component of oligomeric golgi complex 6): part of, IEA; IBA
- COG7 (component of oligomeric golgi complex 7): part of, IEA; IBA
- COG8 (component of oligomeric golgi complex 8): part of, IEA; IBA
- TMEM115 (transmembrane protein 115): colocalizes with, IEA

Identifier: GO:0017119
Synonyms: conserved oligomeric Golgi complex; Golgi transport complex
Parent terms: is a vesicle tethering complex; part of Golgi apparatus
